microRNA set: GO0045545 syndecan binding
Species: Mus musculus
Database: miEAA, miRWalk GO mature

microRNAs (14):
mmu-miR-223-3p, mmu-miR-17-5p, mmu-miR-9-5p, mmu-miR-149-5p, mmu-miR-128-3p, mmu-miR-758-3p, mmu-miR-137-3p, mmu-miR-301b-3p, mmu-miR-24-3p, mmu-miR-15a-5p, mmu-miR-425-5p, mmu-miR-34b-5p, mmu-miR-103-3p, mmu-miR-541-5p
